arginine decarboxylase activity
Homo sapiens, Gene Ontology annotations

Catalysis of the reaction: L-arginine + H+ = agmatine + CO2.

Identifier: GO:0008792
Parent terms: is a carboxy-lyase activity
Aspect: molecular function
Evidence codes: TAS traceable author statement

Genes annotated directly (1):
- AZIN2 (antizyme inhibitor 2): enables, TAS
